Disease: red-green color blindness
Species: Xenopus tropicalis
Database: Alliance of Genome Resources disease annotations
Identifier: DOID:13909
Synonyms: CBD; DCB; deutan colorblindness; deutan defect; DEUTERANOMALY; deuteranopia
Parent terms: is a color blindness
Evidence codes: IEA electronic annotation

Associated genes (1):
- opn1lw (opsin 1 (cone pigments), long-wave-sensitive): implicated via orthology, IEA based on OPN1MW (Hsa)
